B.araa
Caenorhabditis elegans, Alliance of Genome Resources curated wild-type expression

post-embryonic cell of pedigree B.araa, only present in males.

Identifier: WBbt:0007828
Parent terms: is a post-embryonic cell

Genes expressed here (1):
- lin-29 (C2H2-type domain-containing protein;Zinc finger transcription factor lin-29): (Nematoda Life Stage, immunohistochemistry) PMID:9986728
